# carnitine metabolic process, CoA-linked

Organism: Gallus gallus
Source: Gene Ontology annotations
Aspect: biological process
Evidence codes: IBA biological aspect of ancestor; IEA electronic annotation

The chemical reactions and pathways involving carnitine, where metabolism is linked to CoA.

Genes annotated directly (3):
- ACADL (acyl-CoA dehydrogenase, long chain): involved in, IBA
- CRATL (carnitine O-acetyltransferase like): involved in, IBA
- LOC121108947 (medium-chain specific acyl-CoA dehydrogenase, mitochondrial): involved in, IEA

Identifier: GO:0019254
Synonyms: carnitine metabolism, CoA-linked
Parent terms: is a carnitine metabolic process
